PMC6308911-mmc1.xlsx-ChEA IR IGH NGH-Unnamed 31 INSR
Homo sapiens, Enrichr library Rummagene kinases

Study: PMC6308911
Set type: gene sets mined from supplementary tables of open-access papers
Resource: https://rummagene.com/

Genes (50):
PDE3A, MMP17, GPRC5C, ANK3, TGFBR1, ANO4, RAMP1, SPATA13, FRAS1, FAM111A, CD302, ELMO1, OSTN, RBMS3, PI15, TNFRSF10A, CRISPLD2, DAB1, KIT, FMO1, MTUS1, ACVR2A, SDK1, TNFRSF10D, TNFRSF10C,
B4GALT6, TCF4, SCUBE3, HNRNPA2B1, TLR3, LEP, PLXDC2, BCL2L1, NTN4, KAZALD1, IL6, GABRA5, TBC1D1, AR, PFKL, MET, SFRP2, TMEM119, SERPINB9, SNRPE, TNFRSF10B, SLCO4C1, EEF1A2, IGSF10, SLC24A3
